# HNRNPA2B1

Organism: Homo sapiens
Source: miEAA, miRTarBase mature

microRNAs (57):
hsa-miR-92a-3p hsa-miR-191-5p hsa-miR-623 hsa-miR-340-5p hsa-miR-103a-3p hsa-miR-4786-3p hsa-miR-4446-5p hsa-miR-7158-3p hsa-miR-877-3p hsa-miR-16-5p hsa-miR-7843-3p hsa-miR-4539 hsa-miR-27b-3p hsa-miR-6838-5p hsa-miR-211-5p hsa-miR-3156-5p hsa-miR-302a-5p hsa-miR-4724-5p hsa-miR-15a-5p hsa-miR-4755-5p hsa-miR-4477a hsa-miR-1224-3p hsa-miR-497-5p hsa-miR-1323 hsa-miR-5006-3p
hsa-miR-5582-3p hsa-miR-552-5p hsa-miR-1296-5p hsa-miR-3185 hsa-miR-548c-3p hsa-miR-548o-3p hsa-miR-204-5p hsa-miR-15b-5p hsa-let-7f-5p hsa-let-7c-3p hsa-miR-539-5p hsa-miR-4709-3p hsa-miR-3529-3p hsa-miR-944 hsa-miR-570-3p hsa-miR-4641 hsa-miR-6832-3p hsa-miR-374a-3p hsa-miR-30c-5p hsa-miR-424-5p hsa-miR-124-3p hsa-miR-1260b hsa-miR-107 hsa-miR-551b-5p hsa-miR-361-5p
hsa-miR-580-3p hsa-miR-2115-3p hsa-miR-140-3p hsa-miR-195-5p hsa-miR-197-3p hsa-miR-615-3p hsa-miR-708-3p
